Set: PMC10319845-mmc4.xlsx-231 EZH2 Pos NFKB Pos siE down-NFKB PROMOTER Only
Species: Homo sapiens
Database: Enrichr library Rummagene signatures
Study: PMC10319845
Set type: gene sets mined from supplementary tables of open-access papers
Resource: https://rummagene.com/

Labelled down (748):
NFAT5, PTPRM, BAD, RHCE, PRICKLE3, PCDHGA5, CELSR3, GPR137, STAT1, IRF2BP2, RCOR3, MAML2, MTX1, COX4I1, CHD4, CLDN4, H4C14, USP12, DCAF8, RNASET2, CD82, CCDC159, TRAPPC10, GLCE, ESPL1,
CEP192, TRIP4, WRAP53, RAB22A, CBX5, KYAT3, ZNF106, UBN2, BCL3, ALG6, ATXN2L, TANK, CP, PSME2, ATAD2B, ATP23, CDH13, PLIN2, MTMR14, RPS28, IPPK, TNIP1, EDN2, AP4M1, CD7,
WDR83OS, ABHD8, TRIM2, ENKUR, POLR2J2, RHBDL2, ARHGAP22, H4C15, RRP8, RTN4, H4C12, SLC30A7, SHCBP1L, GABRR3, ARF3, THOC1, APOLD1, LDLR, PANX1, ZNF117, TNNC1, GFM2, RELA, CALR, TAP1,
MT1X, APLF, NDRG1, HARBI1, CHD3, AMTN, ABI1, CFAP54, NBN, NEK6, RPE, UBA3, NMB, TJAP1, FBXO48, TRIM41, BMP2K, CLGN, PGPEP1, APOBEC3D, TICAM1, YTHDF3, BORCS8, MAZ, EML2,
MMAB, DNAJC10, CREB3, GET3, MED27, ZC3H12D, FBLN2, HLA-DRB5, F2RL3, DMXL2, PSAPL1, SNAP23, AP4E1, PLA2G6, SPOP, IFNAR1, H2AJ, ZNF490, RAB29, HAS1, H4C5, GPBP1, ZNF732, RHOF, NAA38,
NDE1, GNA13, SERPINH1, PKN1, MLLT3, H4C9, ZC3H11B, CDV3, RPL39L, MED18, PRDM11, VIM, ZNF718, STRN, BCL9L, NECAP2, TTC27, MRPS33, PAK4, CLIC4, LHFPL6, FLII, ZNF267, UMPS, MAP2K3,
PDCD5, H4C8, BAZ1A, TAPBP, PAN2, TNFRSF10D, NINJ1, RAB24, PPAT, MEIOSIN, APOBEC3F, TFPI2, RBPJ, ARL14EP, LARP6, ZNF284, IKBKE, DLX2, TM4SF19, ZFP36L2, RNF217, CIP2A, JAGN1, NFE2L3, SYNPO,
AKR1B15, RUSC1, OPTN, ATP2C1, EPN1, RAB35, PLA2G4F, FKBP2, SLC38A5, DNAJC8, SUCLG1, DTX2, TNFRSF9, FNDC3B, BNIP1, FBRS, TNFAIP3, FMNL1, KCNS1, BHLHA9, CXCL3, PHF21A, MVK, EMSY, FAM186A,
LIF, BTN2A3P, RPP40, ARPC5, AMACR, CCDC9B, KDM1B, CASC3, MRPL34, CRAMP1, EMC8, GAS6, REL, DDX39A, HLA-DRB1, IRF2BPL, RGL1, STING1, NOL3, ZC2HC1C, SLMAP, GPATCH2L, BCR, ZNF880, RIN1,
PDE6D, ARHGAP12, MARF1, TRPV3, CFAP418, DOT1L, ZNF90, NFKBID, NNMT, ANXA8, DLD, SHC3, ACYP1, PNRC1, RPEL1, NFKBIZ, MT2A, SLC8B1, ZNF366, LRRIQ1, TMEM265, SMIM29, TNF, SHISAL1, IL7,
MIEF2, SLC36A4, RBX1, PKNOX1, IFT140, POGLUT1, RXFP3, CHD2, APOBEC3B, LRP12, CCDC93, KRTAP3-3, MAK, IL6ST, ASB5, CCDC97, ASB9, ATP5ME, CDC20B, LAMTOR2, RNF31, CABIN1, CBR3, XAF1, ANTXR2,
HEMK1, SRGAP3, SCN11A, PCLAF, ECE1, TLN1, CFAP298, FZD9, HROB, DYNLT4, VAV1, ELF3, ILK, DARS1, TCEAL1, SF3B1, MAP3K11, ANXA2P2, RNF151, APOBEC3G, TROAP, ZNF697, MMP1, CYREN, PXK,
ZBTB26, SFXN3, YME1L1, BTN2A1, ZC3H11A, ZFHX2, CSF2RA, CPED1, IFNGR2, KLHL32, CRIP1, NEMP2, PPP2R2A, INTS3, CHMP4BP1, DIABLO, S100A10, PRSS50, OVCA2, NCAN, FSCN1, SEMA3B, EMC9, SPPL2A, RAB3A,
POLR1C, ICAM2, AHNAK, ZNF566, POLR2J, BTBD19, AMHR2, PLPP4, STXBP3, SLC17A9, FAM167A, NMNAT1, S100A5, NDUFB7, B2M, AXL, DPP3, HSPG2, PRELID1, TIMM17B, KBTBD7, MAP4K4, TPP1, ARL6IP5, TMEM69,
H4C6, TFAP2A, ARHGAP24, MYBPC3, TRIR, GORAB, MAGI1, ARSG, RHBDF2, UBB, CRYM, ZFP36L1, AKR1B10, PLAC8, ACBD5, POLM, INF2, ANXA8L1, PTMA, LRRC49, CYLD, RFX5, SNAPC4, SLC26A8, USP37,
PPID, DHX30, ZNF716, LOXL2, USP45, WNK3, C1D, GTPBP2, CEND1, TBL1XR1, EPHA2, SPATA21, SGO1, CS, TNFRSF10C, KLHL25, APOBEC3H, AKNA, RPS2, OPA3, FOSL2, ELF4, GKN1, ZNF600, CLK4,
EIF5AL1, LSM14B, RAB27A, UBA52, ZNF607, KLHDC9, CRY2, DRAM1, KCNJ13, DYNLT3, DRAP1, NAA80, PARP12, LRCH3, CNN3, ATP5IF1, HLA-DRB3, MESP2, IRF2, TRIM25, ZNF221, RIPK2, POLR2J3, EZH1, EMC7,
APEH, PARK7, PKM, PTX3, YIPF3, AMZ1, COL3A1, BTN2A2, H4C2, S100A4, SIRT2, SH3BGRL3, PCDHGA4, H4C16, YEATS4, SAA4, H4C1, WDR48, BPHL, TINAGL1, MYH9, UXS1, MZF1, THBS3, TTC23L,
NDUFA7, STX8, SELENOM, ADAM8, SAT1, COQ8B, EDC4, BORCS8-MEF2B, GCA, RAB5IF, RHD, ACOX2, LAMB3, RSRP1, MEF2B, PLA2G4C, ZSWIM4, GRAMD1A, CCDC191, PRR14, COX18, IER3, INO80C, DIXDC1, PSMB9,
MEPE, WDTC1, S100A3, ME1, PTP4A2, TPT1, EIF2S3B, DZIP3, PRKCE, ZBTB22, WDR89, RIGI, PATL1, HMGA2, MLKL, LSS, ASH1L, ANP32E, HIVEP1, P4HA1, R3HDM2, ZNF595, CTSS, HLA-DRB4, POLRMT,
MID1IP1, IFIH1, RNF126, PDZD7, SCAMP3, NRAS, KLF11, IZUMO1, RASSF4, CLHC1, ERAP1, DST, ATG16L2, VMA22, PRDM8, POLR1F, CFB, SHMT2, MLLT10, CGAS, TPM4, H6PD, SWAP70, ZBTB11, AKR1B1,
ITSN2, RIPOR3, HIP1, STAT6, BEND6, CD74, MITD1, WDR38, TCTN1, TPMT, TAPBPL, GRN, GPBP1L1, KCNN4, LGALS1, CCDC102A, SBNO2, MAP4, CRLF2, SENP3, SLC25A12, TEDC1, BRAF, CXCL2, LRRC58,
TFF1, APBA3, PPP5C, TPPP3, TRIM47, ZNF436, CLIC3, NOP53, TNFRSF4, ALPK1, UQCRC2, EPB41L2, USP11, TNFRSF10A, CYTH2, MAD2L1BP, IL15, KLHL30, FXN, ELMO2, H1-10, FAM111A, ROBO4, VPS28, CTDSPL,
PCNX3, TPSB2, SCN4A, KBTBD2, KRTAP4-11, MIOS, SS18, SMURF2, SMARCA2, SCAF1, TFE3, PAXX, MGLL, TCF7L2, HILPDA, RASA2, RP1L1, ZNF708, NAA50, MN1, CCDC28B, GTF2IRD2B, CNOT12, CSF1, CYB561D2,
TMTC2, TRIM55, ZNF688, PEMT, LY6K, ANP32CP, ART4, EIF2S3, MRPL54, BID, STARD13, SFR1, TMC1, CYFIP1, MAMLD1, TMEM247, ZNF605, TNFSF13, CDK3, TTYH1, CTSC, IPCEF1, TMEM205, RPS27A, MSANTD3,
FAM110A, DENND3, MUC2, ORAI1, TMPRSS9, KYNU, TRIB1, FURIN, B4GALT5, H4C13, TAGLN2, CPNE9, ZNF827, PAWR, TMEM50A, MAGOHB, GTF2IRD2, TUT1, NPRL2, CD276, GGT5, CYC1, STX11, COTL1, DEPP1,
FBXO46, NHS, CXCL1, OGDH, TYK2, RNF213, UBQLN4, TPSAB1, CXXC4, GNA15, PTGER4, SYT1, BMAL2, PBRM1, TIAM2, CFAP52, INHBC, UBE2H, PHF10, CCDC3, DUS1L, TBC1D10A, VEZF1, YJU2, VASN,
TSGA10, CCN5, DNAH1, NT5C, HCST, ALAS1, HPF1, MTR, SIRT4, IRF7, GPR37L1, SMPD1, PPP1R18, INPP5E, ADAMDEC1, PI4KB, NAMPT, SIN3A, HBS1L, ZNRD2, FAM20C, SLC13A3, SH2B3, RRAS, ATP5MC1,
PTK6, TTC32, ANP32A, CTBP1, ANXA2, RWDD2B, ZNF728, TRIM8, CAGE1, AIM2, TMPO, LIPT1, PPP1R14D, WDR83, DPEP2, MICAL2, H4C4, ZNF726, MAN2B1, NRM, TAF13, SOX15, HYAL3, ZNF493, KMT2E,
FDXR, EMP3, SKIDA1, BHLHE40, MXRA8, MPDU1, FRAT1, AJUBA, H4C3, DNAAF2, EIF5A, ARHGAP39, SMG1, KLF10, PCDHGB2, COL7A1, CHMP4B, CFLAR, H4C11, FLOT1, TPT1P8, TNFRSF10B, EHBP1L1
